Organism: Homo sapiens
Source: Enrichr library Rare Diseases AutoRIF Gene Lists
Set type: genes associated with a disease
Resource: https://amp.pharm.mssm.edu/geneshot/

Genes (16):
- ALDH1A3 (aldehyde dehydrogenase 1 family member A3)
- BCL6 (BCL6 transcription repressor)
- BCOR (BCL6 corepressor)
- COX7B (cytochrome c oxidase subunit 7B)
- ERG (ETS transcription factor ERG)
- MFRP (membrane frizzled-related protein)
- NAA10 (N-alpha-acetyltransferase 10, NatA catalytic subunit)
- NF1 (neurofibromin 1)
- OTX2 (orthodenticle homeobox 2)
- PAH (phenylalanine hydroxylase)
- PAX6 (paired box 6)
- PITX3 (paired like homeodomain 3)
- SALL1 (spalt like transcription factor 1)
- SOX2 (SRY-box transcription factor 2)
- SRY (sex determining region Y)
- ZIC2 (Zic family zinc finger 2)

Set: Microphthalmia syndromic 5
